calcium channel activity
Caenorhabditis elegans, Gene Ontology annotations

Enables the energy-independent facilitated diffusion of a calcium ion through a transmembrane aqueous pore or channel.

Identifier: GO:0005262
Parent terms: is a monoatomic cation channel activity; is a calcium ion transmembrane transporter activity
Child terms with annotated genes: voltage-gated calcium channel activity (8); store-operated calcium channel activity (4); ligand-gated calcium channel activity (2)
Aspect: molecular function
Evidence codes: IBA biological aspect of ancestor; IDA direct assay; IEA electronic annotation

Genes annotated directly (3):
- F22B5.10 (Calcium load-activated calcium channel homolog): enables, IEA; IBA
- mcu-1 (Calcium uniporter protein, mitochondrial): enables, IDA PMID:25313960; IDA PMID:31983639; IBA
- pkd-2 (Polycystin-2): enables, IDA PMID:15862350; IBA

Genes annotated directly: enables, IEA (6):
- itr-1 (Inositol 1,4,5-trisphosphate receptor itr-1)
- spe-41 (Transient receptor ion channel domain-containing protein)
- trp-1 (Transient receptor ion channel domain-containing protein;Transient-receptor-potential-like protein)
- trp-2 (Transient receptor ion channel domain-containing protein)
- trp-4 (Ion transport domain-containing protein)
- unc-68 (Ryanodine receptor)

Genes annotated directly: enables, IBA (12):
K11H12.8, lov-1, ncx-4, ncx-5, ocr-1, ocr-2, ocr-3, ocr-4, tag-120, tmbi-4, xbx-6, Y42H9AR.2

Further genes annotated to more specific terms (9):
stg-1, tag-180, unc-2, orai-1, egl-19, unc-36, clhm-1, ccb-1, ccb-2
